Transcription factor: KLF4 (KLF transcription factor 4)
Species: Homo sapiens
Database: ChEA3 tissue library, prostate
Content: genes co-expressed with the factor in samples of this tissue

Co-expressed genes (300):
PPP1R15A JUNB GADD45B CSRNP1 DUSP1 JUN BHLHE40 CEBPD FOS CX3CL1 ATF3 ETS2 SOCS3 EGR1 TGIF1 TNFAIP3 ZFP36 PDLIM4 GRB7 ELF3 NFIL3 KRT23 FBXO32 GARIN4 MAP3K8
PNRC1 PIM1 TIPARP APOL1 DUOXA1 TACSTD2 FOSB ZFP36L1 NR1D1 HES1 TEAD3 EVA1C A4GALT WFDC2 RGCC ZFP36L2 ITPKC HLA-E ZNF750 PIM3 IFNGR2 JUND FOSL2 CYTH1 FRMD4B
KLF5 PELI1 HAPLN3 BTG2 DEFB1 PIK3IP1 AUTS2 GABRR2 IER2 CLDN4 TYMP IRF2 ADM NR4A2 BCL2 BCL3 GRHL1 CH507-42P11.8 B4GALNT3 KRT17P1 LPAR6 PRDM1 KLF3 TRAF1 DUSP5
PSTPIP2 EMP1 OR2I1 SMAD3 NECTIN4 RASD1 KLF6 IFFO2 CDC50B ADAMTS9 SLC25A28 MYZAP PRSS22 MUC4 KLF2 LGALS3 NFE2L2 SNX9 IL4R FGFR2 FOXQ1 GABRE SDCBP2 IRF1 ITPRIP
FHL2 IL7 ETV6 STAT5A KRTAP3-1 NFKBIA CD40 PHF1 ARRDC2 MYO5B BCL6 ZSWIM4 TRIB1 NLGN4Y DUOX1 HCG4B PML NFKBIZ HCAR3 HECA STOM KANK1 APOL2 NR4A3 ARID5A
TPM4 VGLL1 PISD PER1 SLC25A25 MUC20 KRT15 NDEL1 ZBTB7C EGR4 STAT6 NEDD9 ZC3H12A TMPRSS4 UBD INPP1 SMIM5 CEACAM1 GTPBP1 SCGB1A1 GBP2 AMPD3 TRPV4 HSPB8 C11orf96
EPAS1 SRF MPZL2 RELB FGFR1 EPS8L1 CRYAB N4BP1 LIPH MIDN SELE ZHX2 BMP2 TRAF3IP2 SIK3 ACHE ADAMTS4 NR4A1 WHAMM SUSD6 RHOB CCL2 PRKD2 CDC42EP5 CLIC6
IL20 KRT17P2 DDX3Y GABRP STING1 PTPRH SMURF1 TNFAIP2 C6orf132 RBPMS RP11-314N13.10 B3GNT8 VILL ARHGAP26 MMP7 KLF10 MAST4 PITPNC1 MTUS1 GRAMD2B SAT1 HBEGF TSC22D2 FOXI2 CYP2A6
SERPINB3 KHNYN DUOX2 EVX2 GPRC5A GAREM1 BICDL2 EGR3 METRNL AC069513.1 RARRES1 CYP24A1 NPAS2 SLC20A2 SLC8B1 WNT5B LOXL4 MXD1 IFNGR1 USP53 CSF3 EYA2 SOD2 SGPP2 ZNF655
FOXO1 PDE4B SATB1 NTN4 GNE CLCF1 EPHX3 FLRT3 VWA5A CEACAM5 ELF1 LRRC4 EDN1 COL27A1 RHCG VANGL2 HLA-G PLAGL1 CYP4F12 RIPK4 NECTIN2 OVOL1 TJP2 MAML2 GNA15
PPL NAV2 GRHL3 CLDN1 GTF2IRD1 SCGB3A1 CXCL16 SHC2 LAYN RHBDF1 RDH13 PALLD LURAP1L MAFK PLEKHM1 TRIM29 PLAUR ANXA1 RASSF5 CYP3A5 CXCL17 MACC1 SNX33 CCDC120 ARAP2
CD55 SRC YBX3 FA2H GADD45A DEDD2 GPX2 GGT6 SYTL4 EGR2 KRT16P3 PTGS2 ABI1 NLRC5 MTMR3 SLC14A1 GSAP SYNJ2 LYPD3 ZSCAN18 SGK1 AKR1C1 CYLD KLF7 ARHGAP27
